Relations of Homo sapiens MTERF3 in curated interaction databases, through Pathway Commons

MTERF3 interacts with AARS2 (BioGRID) [PMID 34079125]; ABCB8 (BioGRID) [PMID 22939629]; ABT1 (BioGRID) [PMID 33961781]; ACAD9 (BioGRID) [PMID 32877691]; ACOT1 (BioGRID) [PMID 32877691]; ACOT2 (BioGRID) [PMID 32877691]; ACOT4 (BioGRID) [PMID 33961781]; ADGRE2 (IntAct/BioGRID) [PMID 32296183]; AFG3L2 (BioGRID) [PMID 32877691]; AGTRAP (IntAct/BioGRID) [PMID 25416956, 32296183]; AK4 (BioGRID) [PMID 33961781]; ALAS1 (BioGRID) [PMID 32877691]; ALYREF (BioGRID) [PMID 32877691]; ANGEL2 (BioGRID) [PMID 32877691]; APOC1 (IntAct/BioGRID) [PMID 32296183]; APP (BioGRID) [PMID 21832049]; ARL6IP1 (IntAct/BioGRID) [PMID 25416956]; ATAD3A (IntAct) [PMID 22453275]; ATP5F1B (IntAct/BioGRID) [PMID 28892042, 32877691]; ATP5F1D (BioGRID) [PMID 32877691]; ATP5MF-PTCD1 (BioGRID) [PMID 32877691]; ATP5MG (BioGRID) [PMID 32877691]; ATP5PB (BioGRID) [PMID 32877691]; ATP5PD (BioGRID) [PMID 32877691]; ATP5PF (BioGRID) [PMID 32877691].
MTERF3 interacts with ATP5PO (BioGRID) [PMID 32877691]; ATPAF1 (BioGRID) [PMID 32877691]; AUH (BioGRID) [PMID 32877691]; BCS1L (BioGRID) [PMID 32877691]; C1QBP (IntAct/BioGRID) [PMID 28892042, 32877691]; CACFD1 (IntAct/BioGRID) [PMID 32296183]; CAND1 (IntAct/BioGRID) [PMID 21145461]; CARS2 (BioGRID) [PMID 32877691]; CBX6 (BioGRID) [PMID 33961781]; CDK5RAP1 (BioGRID) [PMID 32877691]; CDKN2AIP (BioGRID) [PMID 33961781]; CDX1 (IntAct/BioGRID) [PMID 28514442, 33961781]; CIRBP (BioGRID) [PMID 33961781]; CISD3 (BioGRID) [PMID 27499296]; CLPX (BioGRID) [PMID 32877691]; CMTM5 (IntAct/BioGRID) [PMID 25416956, 32296183]; COQ5 (BioGRID) [PMID 32877691]; COX5A (BioGRID) [PMID 32877691]; CS (BioGRID) [PMID 32877691, 34079125]; CUL7 (BioGRID) [PMID 31343991]; DAP3 (BioGRID) [PMID 32877691]; DBT (BioGRID) [PMID 32877691]; DDRGK1 (BioGRID) [PMID 22939629]; DDX28 (IntAct/BioGRID) [PMID 28514442, 28892042, 32877691, 33961781]; DDX39A (BioGRID) [PMID 32393512].
MTERF3 interacts with DHX30 (BioGRID) [PMID 32877691]; DHX36 (BioGRID) [PMID 32877691]; DKC1 (BioGRID) [PMID 32877691]; DLAT (IntAct) [PMID 28892042]; DLD (IntAct) [PMID 28892042]; DLST (IntAct/BioGRID) [PMID 28892042, 32877691]; ECHS1 (BioGRID) [PMID 32877691]; ECSIT (BioGRID) [PMID 32877691]; EIF2AK2 (BioGRID) [PMID 32877691]; ELAC2 (BioGRID) [PMID 32877691]; ERAL1 (IntAct/BioGRID) [PMID 28892042, 32877691, 33961781]; ERG28 (IntAct/BioGRID) [PMID 32296183]; ESR2 (BioGRID) [PMID 29509190]; ETFA (BioGRID) [PMID 32877691]; ETFB (BioGRID) [PMID 32877691]; EXD2 (BioGRID) [PMID 32877691]; FADS6 (IntAct/BioGRID) [PMID 32296183]; FAHD1 (BioGRID) [PMID 33961781]; FAM120A (BioGRID) [PMID 33961781]; FASTKD2 (IntAct/BioGRID) [PMID 28514442, 28892042, 32877691, 33961781]; FASTKD5 (BioGRID) [PMID 32877691]; FBXW11 (IntAct/BioGRID) [PMID 25515538, 28514442, 33961781]; FUNDC1 (IntAct/BioGRID) [PMID 25416956]; GADD45GIP1 (BioGRID) [PMID 32877691, 33961781]; GATB (BioGRID) [PMID 32877691].
MTERF3 interacts with GATD3 (BioGRID) [PMID 32877691]; GFM1 (BioGRID) [PMID 32877691]; GFM2 (BioGRID) [PMID 32877691]; GLI4 (BioGRID) [PMID 33961781]; GLS (BioGRID) [PMID 32877691]; GPR108 (IntAct/BioGRID) [PMID 32296183]; GRSF1 (BioGRID) [PMID 32877691]; GTPBP10 (BioGRID) [PMID 32877691]; GUF1 (BioGRID) [PMID 32877691]; H1-7 (BioGRID) [PMID 33961781]; H2AC20 (BioGRID) [PMID 33961781]; H2BC3 (BioGRID) [PMID 32877691]; H2BC5 (BioGRID) [PMID 32877691]; HADHA (IntAct/BioGRID) [PMID 28892042, 32877691]; HARS2 (BioGRID) [PMID 32877691]; HIGD1C (IntAct/BioGRID) [PMID 32296183]; HINT2 (BioGRID) [PMID 32877691]; HNRNPA1 (IntAct/BioGRID) [PMID 26186194, 28514442, 33961781]; HNRNPA2B1 (BioGRID) [PMID 32877691]; HNRNPA3 (BioGRID) [PMID 32877691]; HNRNPAB (BioGRID) [PMID 32877691]; HNRNPC (BioGRID) [PMID 33961781]; HNRNPCL1 (BioGRID) [PMID 33961781]; HNRNPDL (BioGRID) [PMID 26186194, 32877691, 33961781]; HNRNPK (BioGRID) [PMID 32877691].
MTERF3 interacts with HNRNPL (BioGRID) [PMID 32877691]; HNRNPR (BioGRID) [PMID 32877691]; HNRNPU (BioGRID) [PMID 33961781]; HNRNPUL1 (BioGRID) [PMID 32877691]; HNRNPUL2 (BioGRID) [PMID 33961781]; HSCB (BioGRID) [PMID 33957083]; HSD17B10 (BioGRID) [PMID 32877691]; HSDL2 (BioGRID) [PMID 32877691]; HSPA5 (IntAct) [PMID 28892042]; HSPA9 (IntAct) [PMID 28892042]; HSPD1 (IntAct/BioGRID) [PMID 28892042, 29568061, 32877691]; HSPE1 (BioGRID) [PMID 32877691]; IARS2 (BioGRID) [PMID 32877691]; IBA57 (BioGRID) [PMID 32877691]; IGF2BP1 (BioGRID) [PMID 32877691]; IGF2BP2 (BioGRID) [PMID 32877691]; IGF2BP3 (BioGRID) [PMID 33961781]; ILF2 (BioGRID) [PMID 26186194, 33961781]; ILF3 (BioGRID) [PMID 32877691]; KGD4 (BioGRID) [PMID 32877691]; LARS2 (BioGRID) [PMID 32877691]; LETM1 (BioGRID) [PMID 32877691]; LIN28A (BioGRID) [PMID 33961781]; LIN28B (BioGRID) [PMID 33961781]; LRPPRC (IntAct/BioGRID) [PMID 28892042, 32877691].
MTERF3 interacts with LYRM4 (BioGRID) [PMID 32877691]; MAGEA9 (BioGRID) [PMID 33961781]; MAGEA9B (BioGRID) [PMID 33961781]; MAL2 (IntAct/BioGRID) [PMID 32296183]; MALSU1 (IntAct) [PMID 28892042]; MAP7 (BioGRID) [PMID 33961781]; MCAT (IntAct/BioGRID) [PMID 28892042, 33961781]; MDH2 (BioGRID) [PMID 32877691]; MED17 (BioGRID) [PMID 33961781]; METTL15 (BioGRID) [PMID 32877691]; METTL17 (BioGRID) [PMID 32877691]; MGME1 (BioGRID) [PMID 32877691]; MGST3 (IntAct) [PMID 29568061]; MIEF1 (IntAct) [PMID 28892042]; MIR34B (BioGRID) [PMID 28431233]; MMAB (BioGRID) [PMID 32877691]; MRM1 (BioGRID) [PMID 29568061]; MRM2 (BioGRID) [PMID 33961781]; MRM3 (IntAct/BioGRID) [PMID 28892042, 32877691]; MRPL1 (BioGRID) [PMID 32877691]; MRPL10 (BioGRID) [PMID 32877691]; MRPL11 (BioGRID) [PMID 32877691]; MRPL12 (BioGRID) [PMID 32877691, 33961781]; MRPL13 (BioGRID) [PMID 32877691, 33961781]; MRPL15 (BioGRID) [PMID 32877691].
MTERF3 interacts with MRPL17 (BioGRID) [PMID 32877691]; MRPL18 (BioGRID) [PMID 32877691, 33961781]; MRPL19 (BioGRID) [PMID 32877691]; MRPL2 (BioGRID) [PMID 32877691, 33961781]; MRPL20 (BioGRID) [PMID 32877691]; MRPL21 (BioGRID) [PMID 32877691]; MRPL22 (BioGRID) [PMID 32877691]; MRPL23 (BioGRID) [PMID 32877691]; MRPL24 (BioGRID) [PMID 32877691]; MRPL27 (BioGRID) [PMID 32877691]; MRPL28 (BioGRID) [PMID 32877691]; MRPL3 (BioGRID) [PMID 32877691]; MRPL30 (BioGRID) [PMID 33961781]; MRPL37 (BioGRID) [PMID 32877691]; MRPL38 (BioGRID) [PMID 32877691]; MRPL39 (IntAct/BioGRID) [PMID 26186194, 28514442, 32877691, 33961781]; MRPL4 (IntAct/BioGRID) [PMID 26186194, 28514442, 32877691, 33961781]; MRPL40 (BioGRID) [PMID 32877691]; MRPL41 (BioGRID) [PMID 32877691]; MRPL42 (BioGRID) [PMID 32877691, 33961781]; MRPL43 (BioGRID) [PMID 32877691]; MRPL44 (BioGRID) [PMID 32877691]; MRPL45 (BioGRID) [PMID 32877691]; MRPL46 (BioGRID) [PMID 32877691]; MRPL47 (BioGRID) [PMID 32877691].
MTERF3 interacts with MRPL48 (BioGRID) [PMID 32877691]; MRPL49 (BioGRID) [PMID 32877691]; MRPL50 (IntAct/BioGRID) [PMID 26496610, 28514442, 32877691, 33961781]; MRPL51 (BioGRID) [PMID 33961781]; MRPL52 (BioGRID) [PMID 32877691, 33961781]; MRPL53 (BioGRID) [PMID 32877691]; MRPL55 (BioGRID) [PMID 32877691]; MRPL58 (IntAct/BioGRID) [PMID 20186120, 32877691]; MRPL9 (BioGRID) [PMID 32877691]; MRPS10 (BioGRID) [PMID 32877691]; MRPS11 (BioGRID) [PMID 32877691]; MRPS12 (BioGRID) [PMID 32877691]; MRPS14 (BioGRID) [PMID 32877691]; MRPS16 (BioGRID) [PMID 32877691]; MRPS17 (BioGRID) [PMID 32877691, 33961781]; MRPS18A (BioGRID) [PMID 32877691, 33961781]; MRPS18B (BioGRID) [PMID 32877691]; MRPS18C (BioGRID) [PMID 32877691]; MRPS2 (BioGRID) [PMID 32877691]; MRPS21 (BioGRID) [PMID 32877691]; MRPS22 (BioGRID) [PMID 32877691]; MRPS23 (BioGRID) [PMID 32877691]; MRPS24 (BioGRID) [PMID 32877691]; MRPS25 (BioGRID) [PMID 32877691]; MRPS26 (BioGRID) [PMID 32877691].
MTERF3 interacts with MRPS27 (BioGRID) [PMID 32877691]; MRPS28 (BioGRID) [PMID 32877691]; MRPS31 (BioGRID) [PMID 32877691]; MRPS33 (BioGRID) [PMID 32877691]; MRPS34 (BioGRID) [PMID 32877691]; MRPS35 (BioGRID) [PMID 32877691]; MRPS5 (BioGRID) [PMID 32877691]; MRPS6 (BioGRID) [PMID 32877691]; MRPS7 (BioGRID) [PMID 32877691]; MRPS9 (BioGRID) [PMID 32877691]; MRRF (BioGRID) [PMID 32877691]; MSI1 (BioGRID) [PMID 33961781]; MTERF4 (IntAct) [PMID 28892042]; MTG2 (IntAct) [PMID 28892042]; MTIF2 (BioGRID) [PMID 32877691]; MTIF3 (BioGRID) [PMID 32877691]; MTNAP1 (BioGRID) [PMID 32877691]; MTPAP (BioGRID) [PMID 32877691]; MTRES1 (BioGRID) [PMID 32877691]; MTRF1 (BioGRID) [PMID 32877691]; MTRF1L (BioGRID) [PMID 32877691]; MTRFR (BioGRID) [PMID 32877691]; MYC (BioGRID) [PMID 35013218]; MYCN (BioGRID) [PMID 35013218]; NDUFA12 (BioGRID) [PMID 32877691].
MTERF3 interacts with NDUFA2 (BioGRID) [PMID 32877691]; NDUFA5 (BioGRID) [PMID 32877691]; NDUFA6 (BioGRID) [PMID 32877691]; NDUFA7 (BioGRID) [PMID 32877691]; NDUFA9 (BioGRID) [PMID 32877691]; NDUFAB1 (IntAct/BioGRID) [PMID 28892042, 32877691]; NDUFAF1 (BioGRID) [PMID 32877691]; NDUFAF2 (BioGRID) [PMID 32877691]; NDUFAF4 (BioGRID) [PMID 32877691]; NDUFS1 (BioGRID) [PMID 32877691]; NDUFS2 (BioGRID) [PMID 32877691]; NDUFS3 (BioGRID) [PMID 32877691]; NDUFS4 (BioGRID) [PMID 32877691]; NDUFS6 (BioGRID) [PMID 32877691]; NDUFS7 (BioGRID) [PMID 32877691]; NDUFS8 (BioGRID) [PMID 32877691]; NDUFV1 (BioGRID) [PMID 32877691]; NDUFV2 (BioGRID) [PMID 32877691]; NDUFV3 (BioGRID) [PMID 32877691]; NEIL1 (BioGRID) [PMID 33961781]; NFS1 (BioGRID) [PMID 32877691]; NGRN (BioGRID) [PMID 32877691]; NIPSNAP1 (BioGRID) [PMID 32877691]; NME4 (BioGRID) [PMID 32877691]; NOA1 (IntAct/BioGRID) [PMID 28892042, 32877691].
MTERF3 interacts with NSUN4 (IntAct) [PMID 28892042]; NT5DC2 (BioGRID) [PMID 32877691]; NUP42 (BioGRID) [PMID 33961781]; OGDH (IntAct/BioGRID) [PMID 28892042, 32877691]; PABPC5 (BioGRID) [PMID 33961781]; PAIP1 (BioGRID) [PMID 33961781]; PBX3 (IntAct/BioGRID) [PMID 32296183]; PDCD1LG2 (BioGRID) [PMID 33961781]; PDHA1 (IntAct/BioGRID) [PMID 28892042, 32877691]; PDHB (IntAct) [PMID 28892042]; PDK1 (IntAct) [PMID 28892042]; PDK2 (IntAct) [PMID 28892042]; PDK3 (IntAct) [PMID 28892042]; PDPR (BioGRID) [PMID 32877691]; PLEKHA4 (BioGRID) [PMID 31091453]; PMPCA (BioGRID) [PMID 32877691]; PMPCB (BioGRID) [PMID 32877691]; PNPT1 (BioGRID) [PMID 32877691]; POLDIP2 (BioGRID) [PMID 32877691]; POLG (BioGRID) [PMID 32877691]; POLRMT (IntAct/BioGRID) [PMID 28892042, 32877691]; PPA2 (BioGRID) [PMID 32877691]; PPIF (BioGRID) [PMID 32877691]; PRNP (BioGRID) [PMID 36543142]; PRORP (BioGRID) [PMID 32877691].
MTERF3 interacts with PRR3 (BioGRID) [PMID 33961781]; PTCD1 (IntAct/BioGRID) [PMID 28892042, 33961781]; PTCD3 (BioGRID) [PMID 32877691]; PYCR2 (BioGRID) [PMID 32877691]; QRSL1 (BioGRID) [PMID 32877691]; RAF1 (IntAct) [PMID 37045861]; RBM42 (IntAct/BioGRID) [PMID 28514442]; RBM47 (BioGRID) [PMID 33961781]; RBMS2 (BioGRID) [PMID 33961781]; RBMS3 (BioGRID) [PMID 33961781]; RBMX (IntAct/BioGRID) [PMID 26186194, 28514442, 32877691, 33961781]; RCC1L (BioGRID) [PMID 33961781]; RECQL4 (BioGRID) [PMID 29229926]; RHBDD2 (IntAct/BioGRID) [PMID 32296183]; RHOG (BioGRID) [PMID 31871319]; RNF157 (BioGRID) [PMID 28655764]; RPF2 (BioGRID) [PMID 32877691]; RPL17 (BioGRID) [PMID 33961781]; RPL19 (BioGRID) [PMID 33961781]; RPL26 (BioGRID) [PMID 33961781]; RPL35A (BioGRID) [PMID 32877691]; RPL6 (IntAct/BioGRID) [PMID 26186194, 28514442]; RPS19 (BioGRID) [PMID 33961781]; RPS9 (BioGRID) [PMID 33961781]; RPUSD4 (BioGRID) [PMID 32877691, 33961781].
MTERF3 interacts with RSL1D1 (BioGRID) [PMID 32877691]; RTN4IP1 (BioGRID) [PMID 32877691]; SCAMP1 (IntAct/BioGRID) [PMID 32296183]; SDHA (BioGRID) [PMID 22939629]; SEC62 (BioGRID) [PMID 33961781]; SELENBP1 (BioGRID) [PMID 33961781]; SHMT2 (BioGRID) [PMID 32877691]; SLC17A9 (IntAct/BioGRID) [PMID 32296183]; SLC2A5 (IntAct/BioGRID) [PMID 32296183]; SLC30A9 (BioGRID) [PMID 32877691]; SLC50A1 (IntAct/BioGRID) [PMID 32296183]; SLIRP (IntAct/BioGRID) [PMID 28892042, 32877691]; SNRNP70 (BioGRID) [PMID 29802200]; SPATA33 (BioGRID) [PMID 33961781]; SRSF10 (BioGRID) [PMID 32877691]; SRSF3 (BioGRID) [PMID 32877691, 33961781]; SRSF4 (BioGRID) [PMID 33961781]; SRSF6 (BioGRID) [PMID 33961781]; SRSF7 (BioGRID) [PMID 33961781]; SRSF9 (BioGRID) [PMID 32877691]; SSBP1 (BioGRID) [PMID 32877691]; STOML2 (BioGRID) [PMID 32877691]; STX8 (IntAct/BioGRID) [PMID 32296183]; SUCLA2 (BioGRID) [PMID 32877691]; SUPV3L1 (BioGRID) [PMID 32877691].
MTERF3 interacts with SYNCRIP (BioGRID) [PMID 32877691]; SYNGR1 (IntAct/BioGRID) [PMID 32296183]; SYP (IntAct/BioGRID) [PMID 32296183]; TACO1 (BioGRID) [PMID 32877691]; TBRG4 (BioGRID) [PMID 32877691]; TEFM (BioGRID) [PMID 32877691]; TFAM (BioGRID) [PMID 32877691]; TFB1M (IntAct) [PMID 28892042]; THEM4 (BioGRID) [PMID 32877691]; TIMM44 (BioGRID) [PMID 32877691]; TMEM14C (IntAct/BioGRID) [PMID 32296183]; TNIP2 (BioGRID) [PMID 27609421]; TRA2A (IntAct/BioGRID) [PMID 26186194, 28514442, 33961781]; TRA2B (BioGRID) [PMID 32877691]; TRAP1 (BioGRID) [PMID 34079125]; TRIM67 (BioGRID) [PMID 36215168]; TRMT10C (BioGRID) [PMID 32877691]; TRMT61B (BioGRID) [PMID 32877691]; TRUB2 (BioGRID) [PMID 27499296, 32877691, 33961781]; TSFM (BioGRID) [PMID 32877691]; TUFM (BioGRID) [PMID 32877691]; TWNK (BioGRID) [PMID 32877691]; UPF2 (BioGRID) [PMID 15231747]; UQCC1 (BioGRID) [PMID 32877691]; UTP23 (BioGRID) [PMID 33961781].
MTERF3 interacts with VARS2 (BioGRID) [PMID 32877691]; VDAC1 (BioGRID) [PMID 32877691]; VWA8 (BioGRID) [PMID 32877691]; YARS2 (IntAct/BioGRID) [PMID 28892042, 33961781]; YBX1 (IntAct/BioGRID) [PMID 28892042, 33961781]; YBX2 (BioGRID) [PMID 33961781]; YIF1A (IntAct/BioGRID) [PMID 32296183]; ZBTB47 (BioGRID) [PMID 33961781]; ZC3H3 (IntAct/BioGRID) [PMID 26186194, 28514442, 33961781]; ZC3H4 (BioGRID) [PMID 32877691]; ZC3HAV1 (BioGRID) [PMID 33961781]; ZDHHC21 (IntAct/BioGRID) [PMID 32296183]; ZFC3H1 (IntAct/BioGRID) [PMID 28514442]; ZFPL1 (IntAct/BioGRID) [PMID 32296183]; ZNF133 (BioGRID) [PMID 33961781]; ZNF324B (IntAct/BioGRID) [PMID 28514442, 33961781]; ZNF331 (IntAct/BioGRID) [PMID 28514442]; ZNF346 (BioGRID) [PMID 33961781]; ZNF574 (BioGRID) [PMID 33961781].